Bardet-Biedl syndrome 18
Danio rerio, Alliance of Genome Resources disease annotations

A Bardet-Biedl syndrome that has material basis in homozygous mutation in the BBIP1 gene on chromosome 10q25.

Identifier: DOID:0110140
Synonyms: BBS18
Parent terms: is a Bardet-Biedl syndrome
Evidence codes: IEA electronic annotation

Associated genes (1):
- bbip1 (BBSome interacting protein 1): implicated via orthology, IEA based on BBIP1 (Hsa), Bbip1 (Mmu)
